alcoholism; substance-related disorders
Homo sapiens, Harmonizome dataset GAD Gene-Disease Associations

disease cluster belonging to disease group chemdependency (Genetic Association Database)

Set type: disease
Association: gene-disease associations curated from genetic association studies
Measurement: genetic association by data aggregation from genome-wide association and other genetic association studies

Genes (7):
ANKK1, CYP2E1, DRD2, NCAM1, POMC, PTPRB, TTC12
